# neuronal action potential

Organism: Sus scrofa
Source: Gene Ontology annotations
Aspect: biological process
Evidence codes: IBA biological aspect of ancestor; IEA electronic annotation

An action potential that occurs in a neuron.

Genes annotated directly (3):
- KCNMB2 (potassium calcium-activated channel subfamily M regulatory beta subunit 2): involved in, IBA; IEA
- KCNMB3 (potassium calcium-activated channel subfamily M regulatory beta subunit 3): involved in, IBA; IEA
- KCNMB4 (potassium calcium-activated channel subfamily M regulatory beta subunit 4): involved in, IBA; IEA

Genes annotated directly: involved in, IBA (5):
- CACNA1I (calcium voltage-gated channel subunit alpha1 I)
- KCNMB1 (potassium calcium-activated channel subfamily M regulatory beta subunit 1)
- SCN2A (sodium voltage-gated channel alpha subunit 2)
- SCN3A (sodium voltage-gated channel alpha subunit 3)
- SCN9A (sodium voltage-gated channel alpha subunit 9)

Genes annotated directly: involved in, IEA (7):
- KCNA1 (potassium voltage-gated channel subfamily A member 1)
- MTOR (mechanistic target of rapamycin kinase)
- KCND2 (potassium voltage-gated channel subfamily D member 2)
- CHRNA1 (cholinergic receptor nicotinic alpha 1 subunit)
- SCN11A (sodium voltage-gated channel alpha subunit 11)
- ASIC5 (acid sensing ion channel subunit family member 5)
- NPR2 (natriuretic peptide receptor 2)

Identifier: GO:0019228
Parent terms: is a action potential; part of transmission of nerve impulse
